Compound: PD132751
Species: Homo sapiens
Database: Probes & Drugs

Targets (7):
- YCBB: inhibitor; covalent
- BLAOXA-10: inhibitor; covalent
- BLACTX-M-15: inhibitor; covalent
- HMPREF0351_12555: inhibitor; covalent
- BLAC: inhibitor; covalent
- LDTB: inhibitor; covalent
- BLAGES-2: inhibitor; covalent
